Disease: Opitz G/BBB syndrome
Species: Homo sapiens
Database: GenCC gene-disease validity submissions
Identifier: MONDO:0017138

Genes (1):
- MID1 (midline 1): supportive (x-linked recessive, Orphanet) PMID:15558842
